# Adipose-L2-hAd6

Organism: Homo sapiens
Source: Enrichr library Azimuth 2023
Set type: marker genes of a cell type
Resource: https://azimuth.hubmapconsortium.org/

Genes (9):
AC006387.1, ACACB, CCDC3, GHR, GPAM, KCNIP2-AS1, PDE3B, PRKAR2B, TMEM132C
